# MKN74

Organism: Homo sapiens
Source: Enrichr library DepMap CRISPR GeneDependency CellLines 2023
Set type: genes whose CRISPR knockout reduces the fitness of a cancer cell line
Resource: https://depmap.org/

Genes (403):
AARS2 ABHD11 ACACA ACTR5 ADAMTSL5 ADAT3 ADSS2 AGAP2 AHCYL1 AIFM1 AIP AKIRIN1 ALG10B ARF6 ARMC5 ASIC1 ATIC ATP5ME ATP5PF ATPAF2 ATXN10 AURKAIP1 BCS1L BET1 BMPR1A
BRAT1 BRCA1 BRCA2 BRI3 BTAF1 C1QBP C1QTNF4 C3orf38 CACNB3 CAD CAND1 CARS2 CBLN1 CCDC51 CCL4 CCNC CCR10 CD2BP2 CDC42SE1 CDK6 CEPT1 CIRSR CIT CITED4 CKS2
CLK2 CMIP CNN2 CNOT2 COA5 COA6 COA7 COASY COG2 COG4 COG6 COMT COQ2 COQ3 COQ5 COX11 COX18 COX4I1 COX5B CPAMD8 CPOX CREBBP CRYGD CTBP2 CTNNB1
CWC25 CXXC1 CYC1 DARS2 DCTN1 DDA1 DDX28 DHX29 DHX30 DIP2B DLD DLST DMAC1 DNAAF5 DNAJC19 DNLZ DROSHA EARS2 ECSIT EGFR EHMT2 EIF3L EIF5AL1 EIF5B ELOF1
EPOP ERAL1 FAAP20 FAM219A FAM50A FANCF FARS2 FASN FASTKD5 FBXO11 FIS1 FOSL1 FPGS FRG2C GART GATAD2A GATC GDF1 GFM1 GFM2 GLRX5 GMNN GNAQ GOLGA6D GOLGA6L6
GOLGA8N GOLGA8R GON4L GPR179 GRSF1 GTPBP10 GTPBP8 H2AC25 H2AC8 H3-3B HARS2 HEXIM1 HIGD2A HK1 HNRNPA3 HSD17B10 HSPA14 IBA57 ICE2 IDH3A IMMT IMPDH2 INTS10 INTS14 INTS15
IPPK ITGB5 KAT7 KCNJ9 KCNK4 KEAP1 KIF14 KIF22 KLF5 KRTAP10-9 LARP1 LARS2 LGALS9B LIG3 LRRC37A2 LRRC71 LST1 MALSU1 MBD4 MCEE MCPH1 MED10 MED19 MED24 METTL15
METTL17 MIB1 MICOS10 MIMS1 MIPEP MIX23 MPRIP MRM2 MRM3 MRPL11 MRPL12 MRPL14 MRPL16 MRPL17 MRPL18 MRPL2 MRPL20 MRPL22 MRPL23 MRPL24 MRPL28 MRPL3 MRPL40 MRPL44 MRPL47
MRPL50 MRPL52 MRPL58 MRPL9 MRPS15 MRPS17 MRPS18B MRPS25 MRPS26 MRPS27 MRPS28 MRPS30 MRPS31 MRPS33 MRPS35 MRPS6 MRPS7 MT1G MT1X MT2A MTF1 MTG1 MTHFD1 MTRF1L MXRA7
MYBL2 MZF1 NAA40 NACA2 NAF1 NAMPT NARS2 NDUFA10 NDUFA13 NDUFA2 NDUFA6 NDUFA8 NDUFA9 NDUFAF4 NDUFAF7 NDUFB11 NDUFB4 NDUFB6 NDUFB8 NDUFS1 NDUFS2 NDUFS7 NDUFV1 NDUFV2 NFATC2IP
NFKBIE NFRKB NME2 NOA1 NRBF2 NSMCE1 NSUN4 NUBPL NUP35 NUP58 OR4K1 OR4N2 OR7G2 ORC3 PARS2 PCNP PCNX3 PDCL3 PDE12 PDSS1 PDZK1IP1 PEX11B PFAS PIK3R4 PITRM1
POLG2 POLR2M POLR3D PPA2 PPCS PPME1 PPP6R3 PPY PRCC PRDM10 PRDX2 PRORP PRPF39 PRRC2A PTCD1 PYURF QRSL1 RAB10 RAB6A RAB7A RABL2A RARS2 RBFA RCC1L REXO2
RFK RGP1 RIF1 RILP RMI2 RMND1 RNF168 RPRD2 RPUSD3 RPUSD4 RTN4IP1 SCAND1 SDHAF1 SEC24C SETD2 SETDB1 SFTA2 SGCE SH3PXD2A SLC13A2 SLC25A26 SLC25A38 SLC30A9 SLC39A10 SMARCA4
SMARCC1 SMIM7 SOCS5 SPAG5 SPATA31A7 SPICE1 SPINT1 SPTSSA SRRM2 SSBP1 SSBP3 STARD3 STAT5A STEEP1 STK11 STRIP1 SUZ12 TACC3 TADA2A TAF4 TAFAZZIN TBC1D10C TCEA1 TCERG1 TCF7L2
TEAD3 TEFM TEKT4 TIMM17A TIMM8A TKT TLCD1 TLCD3B TM7SF2 TMEM167A TMEM242 TMT1A TNFRSF8 TOMM70 TOX4 TP73 TPRKB TRAPPC6A TRMT10C TRMT6 TRMT61A TRNAU1AP TRUB2 TSFM TUFM
TWF1 UBA6 UBE2S UBE2V1 UFC1 UNC119 UQCR10 UQCRQ UROS USP18 VEZT VMA21 VPS4A WAC WARS2 WDR73 YAP1 YEATS2 YME1L1 YPEL1 ZBTB12 ZC3H10 ZC3H13 ZFC3H1 ZFX
ZNF236 ZNF622 ZNHIT1
